GO term: negative regulation of cellular respiration
Species: Rattus norvegicus
Database: Gene Ontology annotations
Description: Any process that stops, prevents or reduces the frequency, rate or extent of cellular respiration.
Identifier: GO:1901856
Synonyms: down regulation of cellular respiration; down regulation of oxidative metabolic process; down regulation of oxidative metabolism; down-regulation of cellular respiration; down-regulation of oxidative metabolic process; down-regulation of oxidative metabolism
Parent terms: is a negative regulation of metabolic process; is a regulation of cellular respiration
Regulates: negatively regulates cellular respiration
Child terms with annotated genes: negative regulation of oxidative phosphorylation (12)
Aspect: biological process
Evidence codes: IBA biological aspect of ancestor; ISO sequence orthology; ISS sequence or structural similarity

Genes annotated directly (2):
- Etfrf1 (electron transfer flavoprotein regulatory factor 1): involved in, IBA
- Trap1 (TNF receptor-associated protein 1): involved in, ISS; ISO

Further genes annotated to more specific terms (11):
- Actn3 (actinin alpha 3)
- Apoc3 (apolipoprotein C3)
- Tnf (tumor necrosis factor)
- Rhoa (ras homolog family member A)
- Fmc1 (formation of mitochondrial complex V assembly factor 1)
- Mlxipl (MLX interacting protein-like)
- Ppif (peptidylprolyl isomerase F)
- Coxfa4l2 (cytochrome c oxidase hypoxia associated subunit FA4L2)
- Dnajc15 (DnaJ heat shock protein family (Hsp40) member C15)
- Mir210 (microRNA 210)
- Pde2a (phosphodiesterase 2A)
